Organism: Xenopus laevis
Source: Gene Ontology annotations
Aspect: molecular function
Evidence codes: IEA electronic annotation; ISS sequence or structural similarity

Genes annotated directly (4):
- acbd6.S (acyl-CoA binding domain containing 6 S homeolog): enables, ISS
- coq9.L (coenzyme Q9 L homeolog): enables, IEA; ISS
- coq9.S (coenzyme Q9 S homeolog): enables, IEA; ISS
- unc119b.S: enables, ISS

Genes annotated directly: enables, IEA (82):
acot12.L, apoa1.L, apoa1.S, apoa4.L, apoa4.S, apoa5.L, apoa5.S, apoe.S, apold1.L, apold1.S, bpi.4.L, bpi.L, bpi5.L, cert1.L, cert1.S, cetp.L, crabp1.S, crabp2.L, crabp2.S, dlc1.L, dlc1.S, esyt1.S, esyt2.L, esyt2.S, esyt3.L,
esyt3.S, fabp1.L, fabp1.S, fabp2.L, fabp3.L, fabp3.S, fabp4.L, fabp6.S, fabp7.L, mttp.2.S, mttp.S, osbp.L, osbp.S, osbp2.L, osbpl10.L, osbpl11.L, osbpl11.S, osbpl1a.L, osbpl2.L, osbpl2.S, osbpl3.L, osbpl3.S, osbpl6.L, osbpl6.S, osbpl8.L,
osbpl8.S, osbpl9.L, osbpl9.S, pdzd8.S, pltp.L, pltp.S, pmp2.L, pmp2.S, rbp1.L, rbp1.S, rbp2.L, rbp2.S, star.L, star.S, stard10.L, stard10.S, stard13.L, stard13.S, stard15.L, stard15.S, stard3.L, stard3.S, stard4.L, stard5.L, stard5.S,
stard7.L, stard7.S, stard8.L, stard9.L, tex2.2.L, tex2.2.S, XB5907626.L

Further genes annotated to more specific terms (148):
acbd3.L acbd3.S acbd4.L acbd5.L acbd7.L acox1.L acox1.S acox3.L amer2.S anxa1.2.L anxa1.2.S anxa1.3.S anxa1.L anxa1.S anxa10.S anxa11.L anxa11.S anxa13.L anxa13.S anxa2.L anxa2.S anxa3.L anxa3.S anxa4.L anxa4.S
anxa5.L anxa5.S anxa6.L anxa6.S anxa7.L anxa9.L ar.L arap3.L arfgap1l.S arfip1.L arfip1.S arfip2.L arhgap32.L arhgap32.S arhgap9.L clvs1.L cpne1.L cpne1.S cpne2.S cpne3.L cpne3.S cpne4.S cpne7.S cpne8.L cpne8.S
cptp.L dbi.L dbi.S dennd1a.S eci2.L esr1.L esr1.S esr2.L esrra.L esrra.S esrrg.L esrrg.S esrrgr.L exoc7.L fitm2.L gc.S golph3.L golph3.S golph3l.L golph3l.S gpr141.L gpr17.L hip1.L hip1.S hip1r.L
hip1r.S insig1.L insig2.L kcnq1.L mapkap1.L nme3.L nme3.S npc2.L npc2.S nr3c1.L nr3c1.S nr4a1.L opn5.L opn5.S pacsin2.S pgr.S phlda1.L phlda2.L picalm.L picalm.S picalml.S pitpnc1.L plekhn1.L plekhn1.S prkci.L
psd.S rag2.S rasa2.L rasa4.L rasa4.S rbp4.L rbp4.S rbp4l.L rho.2.L sap30l.L sap30l.S scap.L scap.S smo.L smo.S snap91.L snap91.S snx14.L snx27.L snx27.S snx3.L snx3.S spata18b.S sptb.L sptbn1.L
sptbn2.L sptbn4.L syt7.L sytl4.L sytl4.S sytl5.L sytl5.S trim72.L ubac2.S unc13c.L uqcc3.L vps36.L wdr45.S wdr45b.S wipi1.L wipi1.S wipi2.L XB5721641.L zfyve1.S zfyve16.L zfyve26.L zfyve9.L zfyve9.S

GO term: lipid binding
Binding to a lipid.
Identifier: GO:0008289
Parent terms: is a binding
Child terms with annotated genes: lipopolysaccharide binding (1); steroid binding (33); fatty acid binding (6); phospholipid binding (106); triglyceride binding (1); isoprenoid binding (8); diacylglycerol binding (2); sphingolipid binding (1); fatty acid derivative binding (9)
